Gene set: dorsal pallium/isocortex
Species: Mus musculus (genes given as human orthologs)
Database: Harmonizome dataset Allen Brain Atlas Adult Mouse Brain Tissue Gene Expression Profiles
Set type: tissue
Association: gene-tissue associations by differential expression of gene across tissues
Measurement: gene expression by in situ hybridization

High expression (40):
- GAPDH (glyceraldehyde-3-phosphate dehydrogenase)
- CCK (cholecystokinin)
- PPID (peptidylprolyl isomerase D)
- SNAP25 (synaptosome associated protein 25)
- ABCD2 (ATP binding cassette subfamily D member 2)
- DUSP3 (dual specificity phosphatase 3)
- SMTNL1 (smoothelin like 1)
- ATP6V1G2 (ATPase H+ transporting V1 subunit G2)
- QTMAN (queuosine-tRNA mannosyltransferase)
- PPME1 (protein phosphatase methylesterase 1)
- DCBLD2 (discoidin, CUB and LCCL domain containing 2)
- IL17RA (interleukin 17 receptor A)
- KCNB1 (potassium voltage-gated channel subfamily B member 1)
- STARD8 (StAR related lipid transfer domain containing 8)
- LMTK2 (lemur tail kinase 2)
- RAB6A (RAB6A, member RAS oncogene family)
- LRRC4C (leucine rich repeat containing 4C)
- RPAP3 (RNA polymerase II associated protein 3)
- HECW2 (HECT, C2 and WW domain containing E3 ubiquitin protein ligase 2)
- PAK5 (p21 (RAC1) activated kinase 5)
- TNFAIP6 (TNF alpha induced protein 6)
- MDH1 (malate dehydrogenase 1)
- ARPP19 (cAMP regulated phosphoprotein 19)
- KATNAL1 (katanin catalytic subunit A1 like 1)
- NOL4 (nucleolar protein 4)
- ARHGAP32 (Rho GTPase activating protein 32)
- CHRM3 (cholinergic receptor muscarinic 3)
- JDP2 (Jun dimerization protein 2)
- CHMP7 (charged multivesicular body protein 7)
- LY6E (lymphocyte antigen 6 family member E)
- MAST3 (microtubule associated serine/threonine kinase 3)
- AFAP1L1 (actin filament associated protein 1 like 1)
- STARD3 (StAR related lipid transfer domain containing 3)
- CYRIB (CYFIP related Rac1 interactor B)
- SRPK2 (SRSF protein kinase 2)
- ATG4C (autophagy related 4C cysteine peptidase)
- KRT77 (keratin 77)
- OVOS2P (ovostatin 2, pseudogene)
- MYL4 (myosin light chain 4)
- KIAA1549L (KIAA1549 like)

Low expression (186):
PARD6G, SLC6A4, SLC67A1, TAS2R42, HOXD10, ADAMTS1, STK32A, NBR1, TAS2R60, EXD1, IRAK3, EPHX3, MSTO1, RTEL1, ARL9, DNAI7, SNX22, TUBE1, MORN2, IL13RA2, EPGN, RLIG1, HIGD1A, RYR3, TACR3,
MED8, FFAR2, ERMAP, ZNF423, CATSPERG, NFE2L2, PTPN18, SPAST, JUND, OR6S1, KCNJ13, GPX7, STX18, CABYR, ACADSB, CBLIF, ANKRD65, RPL12, MYO15A, SEC31B, FAM217A, BIRC3, ILDR1, SLC6A18, NRF1,
SLC9B2, ASPN, EMP1, CPT1A, PBLD, NAPEPLD, OR4C3, IZUMO1, GPC4, CEP70, CFAP206, PBX1, ATP5PF, C4orf51, MBD5, GCNT3, SLC18A1, IRF1, VPS13C, VAV1, PIGV, CFD, SLC39A12, IFRD2, CRB1,
MSX1, LY6G5B, GBA1, HAND1, SLC2A9, ABCA9, RMDN2, KCNJ16, MS4A3, ANKUB1, NUP37, SLC28A3, COPB2, MYRF, SLCO1B3, MOB3A, A2M, STEAP4, POC1B, AWAT1, KCTD5, HOPX, SLC6A3, ABCA13, TNFSF13B,
GBX2, CCDC169-SOHLH2, CCDC177, SLC45A2, SLC6A12, MCM8, TEKT4, RNF152, IFT70A, ATPSCKMT, IL17RB, ZDHHC12, GALR1, WDR55, WDR72, SLC8B1, ZNF551, ZNF384, AMY2B, SLC24A1, IL18RAP, ARPC2, MEP1B, ELOF1, RHBG,
TAF4B, LRRC1, PMCH, DSG3, AXDND1, METTL21A, MLANA, TMEM207, NGFR, NEK5, CDHR4, CMTM7, CLDND2, NR1H3, ZFX, DAPL1, KRT14, OR1N2, MIS18BP1, DDB2, HECA, RWDD2B, PNMA3, RAB34, SPARC,
CDH3, PLA2G4A, CREBZF, DCTD, NELL1, ANKRD29, STPG4, YDJC, GJA1, LOC730159, A1BG, LY75, ELF2, SLC26A1, QKI, RNF128, B4GALT4, GJD3, OR51A7, ZNF618, PLEKHG2, SVOPL, BCAN, GLP1R, AQP4,
G3BP1, PELO, IGF2, DAAM2, GJD4, ZBTB20, TAAR5, ATF3, ITGAE, SKIDA1, NFYC
